# NONHSAG030646

Organism: Homo sapiens
Source: miEAA, NPInter mature

microRNAs (8):
- hsa-miR-424-5p
- hsa-miR-154-3p
- hsa-miR-15b-5p
- hsa-miR-382-5p
- hsa-miR-9-5p
- hsa-miR-195-3p
- hsa-miR-497-3p
- hsa-miR-16-1-3p
